# Abnormal Bronchiole Morphology MP:0002267

Organism: Mus musculus
Source: Enrichr library MGI Mammalian Phenotype Level 4 2024
Set type: genes associated with a phenotype
Resource: http://www.informatics.jax.org/

Genes (12):
- Fbn1 (fibrillin 1)
- Fgfr2 (fibroblast growth factor receptor 2)
- Fstl1 (follistatin-like 1)
- Gata1 (GATA binding protein 1)
- Hoxa5 (homeobox A5)
- Lpo (lactoperoxidase)
- Mir155 (microRNA 155)
- Mmp14 (matrix metallopeptidase 14 (membrane-inserted))
- Robo1 (roundabout guidance receptor 1)
- Samd1 (sterile alpha motif domain containing 1)
- Timp3 (tissue inhibitor of metalloproteinase 3)
- Tk1 (thymidine kinase 1)
